# Mixed Tumor, Mullerian

Organism: Homo sapiens
Source: DisGeNET, all sources
Class: Neoplastic Process

Score 0.3 or more (1):
- PROM1 (prominin 1)

Score below 0.1, mostly text-mined (13):
- TP53 (tumor protein p53)
- AKT1 (AKT serine/threonine kinase 1)
- CDKN2A (cyclin dependent kinase inhibitor 2A)
- KRAS (KRas proto-oncogene, GTPase)
- MDM2 (MDM2 proto-oncogene)
- PIK3CA (phosphatidylinositol-4,5-bisphosphate 3-kinase catalytic subunit alpha)
- S100A4 (S100 calcium binding protein A4)
- ZEB1 (zinc finger E-box binding homeobox 1)
- RASSF1 (Ras association domain family member 1)
- IGHV1-12 (immunoglobulin heavy variable 1-12 (pseudogene))
- ELAPOR1 (endosome-lysosome associated apoptosis and autophagy regulator 1)
- MUC16 (mucin 16, cell surface associated)
- H3P10 (H3 histone pseudogene 10)

UMLS: C0206627
